# epithelial cell differentiation involved in mammary gland alveolus development

Organism: Mus musculus
Source: Gene Ontology annotations
Aspect: biological process
Evidence codes: IGI genetic interaction; IMP mutant phenotype

The process in which a relatively unspecialized epithelial cell becomes a more specialized epithelial cell of the mammary gland alveolus.

Genes annotated directly (4):
- Hif1a (hypoxia inducible factor 1, alpha subunit): acts upstream of or within, IMP (occurs in mammary gland alveolus; results in acquisition of features of lactocyte) PMID:12620994
- Id2 (inhibitor of DNA binding 2): involved in, IMP PMID:12456807
- Foxb1 (forkhead box B1): involved in, IMP PMID:11170346
- Foxf1 (forkhead box F1): acts upstream of or within, IGI with Igf1 (occurs in right lung cranial lobe alveolus) PMID:16691571

Identifier: GO:0061030
Parent terms: is a mammary gland epithelial cell differentiation; part of mammary gland alveolus development
